# Carcinoma, Hepatocellular

Organism: Homo sapiens
Source: Harmonizome dataset CTD Gene-Disease Associations
Set type: disease
Association: gene-disease associations by manual literature curation
Measurement: association by literature curation

Genes (1644):
IGF2R, BTG2, ENO1, CCNA1, ACACA, EAF2, IGBP1, GPC3, GNMT, TYMS, CTSD, GLUL, RRM2, RRM1, TH, MLXIPL, MAT1A, ABCB1, ABCB4, FOXM1, COPS5, FDFT1, IGF2, FOS, COMT,
SOD2, SERPINA4, HTATIP2, PGK1, CDH13, BCL2L1, FASN, FBP1, KRAS, SCD, ACO2, RARA, CYP1A1, RB1, FATE1, MT2A, CEBPB, CEBPA, TGFA, APC, AKR1B10, MIR615, ACOX1, PYCARD, HGFAC,
ACE, ATP5PD, MET, HHIP, MTOR, HSPB1, ACLY, PDGFRL, TRIM24, SKP2, ERP29, TST, SFN, ACTB, MT1A, MMP9, MMP2, JUN, SLC5A5, UBD, VCAM1, PKM, PDGFB, THEM4, GSTP1,
HMGB2, EIF3H, CBR1, ANXA4, PYGL, TSC1, HRAS, UCHL1, LETM1, APOA1, SLIT2, MED1, AFP, PRDX6, PRDX2, AXIN1, CEBPD, MICA, CYP17A1, RBMY1A1, TP53, PHB1, RTP3, ITIH3, SCAP,
RAC1, PTGS2, MPO, CDK14, PTK2, FST, CDKN1B, F2, CCNE1, CRP, SREBF2, SREBF1, RPS6KA3, ETFA, GAPDH, MBTPS2, MBTPS1, JDP2, IRS1, IRS2, CA2, CXCL8, BIRC5, CYLD, TGFB1,
TNFSF10, CTNNB1, FABP5, KMT2C, KMT2B, KMT2A, TFPI2, DPYD, HSD3B2, EPHX1, HOTAIR, GJB1, CCL3, NME1, GSTM1, PPP1R1A, TERT, CASP8, HGF, PKP1, PDIA3, AKR1C2, HMGCR, UMPS, CYP2E1,
CD276, PPARG, PNPT1, IDH1, EGFR, ADAMTS1, NR1H4, NR1H2, MVK, NFE2L2, CD274, IFNA1, TALDO1, ME1, ATM, E2F1, APCS, IRF2, BID, PARK7, PIK3CA, ARID2, CXCL12, DEPDC5, IL6,
GDF15, SPRTN, PGD, ZNF23, ESR1, A2M, AR, EGF, TAGLN2, CCR1, TATDN1, NR0B2, PCK1, C9, CP, NFKBIA, SOCS3, IGF1R, GDF2, IQGAP1, IQGAP2, MYC, CCND1, CCN1, SERPINA1,
HSPA5, HSPA9, RPS6, ACSL4, SLC2A2, SLC2A1, ADD1, MIR122, ARID1B, ARID1A, USP2, STAT4, STAT1, CDKN1A, CASP3, BAX, PCNA, BCL2, TNF, CAT, PARP1, CASP9, IL1B, FAS, NQO1,
VEGFA, RELA, NFKB1, CYP1A2, MAPK1, CCNB1, MKI67, ABCC3, GADD45A, MDM2, GPX1, PPARA, ABCC2, CDK4, MAPK3, MGMT, SOD1, DDIT3, IGF1, KRT8, CD14, MAPK8, EGR1, AKT1, IFNG,
HMOX1, CDK2, MAPK14, COL1A2, ACTA2, ABCG2, CYCS, CDH1, CDK1, TOP2A, XIAP, POR, NR3C1, ALDH1A1, ODC1, CASP7, GSTM3, CCNG1, STAT3, GSK3B, CCL2, NR1I2, NOS2, GCLC, VIM,
COL1A1, CCN2, ICAM1, CCNA2, SPP1, CD36, TIMP1, DNMT1, GSTA2, GSR, HMGCS1, FN1, ATF3, SDC2, HPRT1, CFLAR, GSTM2, EHHADH, GJA1, INSIG1, BAK1, SERPINE1, GADD45B, APAF1, IL4,
ABCC1, MAPK9, CYP7A1, IGFBP3, FASLG, TFRC, CYP2B6, CXCL10, BAD, VLDLR, GSTA4, SLC3A2, EPCAM, MMP3, IL10, G6PC1, HIF1A, IGFBP1, LPL, MCL1, BRCA1, IL1A, H2AX, CALR, APP,
LDHA, GSTT1, NUPR1, XDH, CCND2, MAP2K1, GPX2, MMP1, AHR, CYBA, UGT1A1, BIRC3, TSC22D1, ECH1, ASS1, NR1I3, TGFBR2, ABCC4, CYP1B1, ID1, ALB, CASP6, FGF2, HSPA1A, CDC20,
TRIB3, RXRA, TNFRSF10B, CHEK1, CDKN1C, SULT1A1, GPT, ALAS1, SRC, CD44, MCM7, CTSL, IER3, AK4, CYP3A4, S100A8, NRP1, CCNB2, CCND3, KDR, BDNF, SMAD3, ANXA3, CTSB, CYP3A5,
HSPE1, GOT1, EDN1, KRT18, RRM2B, PTEN, CPT1A, LGALS3, EIF4EBP1, CAV1, DUSP1, APOE, PDGFRB, NDRG1, MAP2K6, ARG1, PROM1, ATP5F1B, TPM1, GSTA1, RAD51, HSPD1, CPT1B, UBE2C, MSMO1,
PAICS, PDK4, CXCL1, LHB, LEP, MAD2L1, SP1, THBS1, GSS, RARB, SPARC, ATF5, CDH2, NEDD9, IGFBP2, ANXA5, PTGS1, PTTG1, FADS2, GPAM, DNMT3A, DDIT4, BCL2L11, FABP4, HMGCS2,
NPM1, AGT, HSPH1, RAF1, F3, HSPA8, ALDOA, CDC25C, CITED2, CAPN2, CXCL2, ALDH2, MCM2, GSTM5, GADD45G, ANXA2, CSF2, ID2, SLC40A1, CCNG2, SRM, COL18A1, UGT1A6, GCK, HSP90B1,
LDHB, ENC1, APOB, CLU, PKLR, NUSAP1, CRYAB, GCLM, CDKN2A, ANGPTL4, G0S2, OAT, TMSB10, SRXN1, HSP90AA1, CDC6, LY6D, NOS3, XRCC1, SQLE, NR1H3, MFGE8, NAP1L1, KRT19, PPP1R15A,
COL3A1, UGDH, CD9, CDKN2B, TNFRSF1A, IGFBP5, FDPS, SERPINB2, CYP3A7, CREBBP, CDKN3, PMAIP1, GPX4, PPARD, GHR, XRCC5, COL6A3, CYP19A1, ACO1, INHBA, TIMP2, BIRC2, SGK1, ASNS, IKBKB,
CYB5R3, TAGLN, SMAD2, SLC16A1, RPS6KB1, FOSL1, RBP1, CDC34, FKBP5, ECI1, IL12B, ERBB2, PPARGC1A, CCL5, PDK1, IL18, IL2, CFB, SMAD7, STMN1, PRKCD, HSD17B4, STAR, SULT2A1, DSC2,
TLR4, NOX4, B2M, PAPSS2, DUSP10, MBD1, GPX3, PIM1, BBC3, TAT, C1S, TAP1, SLC27A2, ID3, S100A9, ESR2, IGFBP4, ACAA2, ABCC5, ACADM, CYP4A11, CYP26A1, TXNRD1, SERINC3, RBBP4,
MAP2K2, KEAP1, PLK2, F2R, NRG1, JUNB, CXCR4, HSD11B1, PHLDA2, ABCB11, ABCA1, PON1, EFNA1, ERCC1, SLCO2A1, PRKCB, MSH2, HSPA4, ATF4, BCL6, ITGAV, JAK1, DNAJB4, BRCA2, DPP4,
PLAU, GSTA3, ATP6V1A, LY6E, FABP3, ACADL, ADD3, LGALS1, SLC10A1, APEX1, ADM, PNRC1, SLC6A6, CREB1, NR4A1, RPSA, CYP7B1, DUSP6, TMPO, MYBBP1A, MAP1LC3B, RAD51AP1, MKNK2, PLK1, PLSCR1,
MAP2K3, NUCLEOLIN, CASP2, DHRS3, ACOT1, MBP, ACSL1, BHMT, FUBP1, PZP, GRB10, TRAF2, DIABLO, PNPLA2, LTBP4, AIFM1, COL4A1, TFF1, G6PD, FLT1, CENPE, GLRX, HDAC1, CKB, AQP3,
RGS2, ANXA1, UBC, HADH, BECN1, ELOVL6, MGST1, SELENOP, BMP4, APOA4, PMP22, HSPB8, ITGB1, PSAT1, KIF2C, ABCC6, DECR1, IL1R1, DHFR, DCN, SLC7A5, FSHB, HSPA1B, EPHX2, SCARB1,
CDO1, KLF6, TJP1, LOX, FADS1, HERPUD1, PECAM1, MAOA, TCF7L2, BUB1B, GSTM4, ALPL, DST, HPGD, MCM6, TOP1, ZEB1, AURKA, GGT1, KRT23, NCF1, HSD17B2, LGALS8, SLC4A4, KIF20A,
CSRP3, FABP1, MTHFD2, CLDN4, ADIPOQ, DNMT3B, SLC22A5, CYP11A1, PHLDA1, DSP, CLDN7, ZFP36L1, NRIP1, LBP, GAS6, HSF1, CDC25B, IDI1, FMO1, XBP1, LDLR, PRLR, TGFBI, HSD3B1, PIR,
PRC1, RBP4, KIF23, ISG15, TUBA4A, TXNIP, BNIP3, THBD, CASP1, LCN2, GSTK1, RUNX2, TNFRSF21, CASP12, SAT1, S100A11, BTG1, EEF1A1, BMP2, CTSS, NFKB2, FOXO1, PLIN2, NCF2, GUSB,
PSMB3, EEF1G, NOLC1, SPAG5, CSE1L, PDCD4, LTF, TF, MAT2A, DGAT1, BIK, CENPA, WEE1, LIPC, IFRD1, ITPR1, FHL2, GULOP, S100A10, PLD1, BSG, PDGFA, CHUK, HSPA4L, BLVRB,
HADHA, LPIN1, PCK2, NFE2L1, ISYNA1, ENTPD5, BDH1, TP53INP1, PLTP, SQSTM1, NEK2, SDHA, SLC1A5, TGM2, PLA2G2A, KLF5, SOX9, SRD5A1, DIO2, S100A16, PLAT, MMP13, PRDX1, SLC7A11, ABCG5,
RGS16, ADAM17, RAMP1, TNC, UNG, HAL, CBS, ZWINT, CYP2C8, SCD5, BMAL1, SLC25A4, NFIA, AURKB, RHOB, TMSB4X, SLC27A1, ATP8B1, KLF9, ABCG1, TXN, SLC20A1, DUSP5, PLG, SDS,
SERPINA6, TMT1A, FCGR2A, PRKCA, SLC29A1, ATP2A2, NOL3, PPP2CA, PTK2B, SLC37A4, PRMT1, IFITM1, PEMT, INS, PLA2G4A, ST3GAL1, CXCL14, GATA3, ENPP2, HNF4A, FNDC3B, DBI, BMP7, EIF5, GBP2,
XRCC3, PPL, HES1, GSN, SLC1A2, SPSB1, ALAD, TCF7, TNFRSF11B, EDNRB, CHEK2, MSH6, SERPINH1, BTG3, LGALS3BP, ELF3, FOXO3, PRKCI, DLK1, ACOT2, RNASE4, CHAC1, SOX4, MCM4, TNFRSF1B,
OTC, QSOX1, APLP2, HAO2, PSMA1, ACSL5, POLE2, TUBB6, PDGFRA, UCP2, SPTLC2, CYBB, CCT3, DLAT, PROCR, UGCG, SHC1, SELE, AREG, SIRT1, IL5, XPC, MYH10, PC, FSTL1,
UGT2B17, FTH1, EIF2S1, TTR, SULF2, PSRC1, NUCB2, TPI1, KPNB1, ILK, DKK3, GRINA, SPHK1, BAAT, FYN, SEPHS2, HBEGF, WNT4, FEN1, F7, RSAD2, ADH4, FMO5, SLCO1B3, GBE1,
PTPRD, TNFRSF10A, RORA, SDC1, DNAJB1, CYB5A, PPAT, SULT1C2, CYP8B1, TPM3, ERBB3, POSTN, SLC39A8, PSMC5, INSIG2, ARL4C, THRSP, CCN4, KLF13, PCCA, GCH1, MAPT, MGST3, NES, IRF7,
GFRA1, ENPP1, HSPA2, AQP1, TNFSF11, CASP4, DLC1, HSDL2, PROS1, GLS, PRKCE, TPD52L1, TXNL1, IHH, IVNS1ABP, SLC25A30, BTF3, TIMP3, CTH, MAF, KIT, C3, SOCS2, IL1R2, SP3,
AKR7A3, NCOA1, KLF4, CREM, TGFB2, BCL3, NR2F2, GMNN, NFIL3, CLDN1, MVD, FKBP4, POLD4, GALM, HMGN2, ALOX5, TSC22D3, ZEB2, NCOA2, PHGDH, GSTO1, P4HB, PER2, CTSH, IGFALS,
RGN, SESN1, MDK, MUC1, ARNT, CD24, THNSL2, BUB1, CDC42, CSF1, VWF, TCF4, MYB, HNRNPAB, XAF1, ACACB, RPL6, PLOD2, DDAH1, RTN4, GCNT2, PCSK6, NAT8, TPP1, SCARB2,
MASP1, PLK4, CDKN2C, TUBB, DGAT2, LSS, DNAJB9, PRNP, IKBKG, PHLDA3, LIG1, SNCA, RASA2, MAP3K5, TNS1, PABPC1, KCTD12, SYNPO, CRIM1, VASN, CTSC, PDIA4, MCM5, JUND, CES2,
ST6GAL1, FBLN1, CPS1, DIO1, PRKCZ, GPC1, KAT2B, FGF21, TTK, FAM107B, EMP1, CENPF, PLCB1, DMGDH, PGR, WARS1, TFDP1, ANLN, WNT5A, ACAT1, ALCAM, NT5DC2, PSMB10, NFKBIB, MMP7,
STC2, INSR, FGG, DDC, RRAS, RIDA, SACS, RRS1, TNFRSF12A, NDRG2, DNAJC3, HMGN1, NBN, CHORDC1, PALLD, MAFF, PTCH1, PSMB9, PSMB4, SMOX, EFNB2, TGFB3, IMPACT, TGIF1, OGG1,
ACY1, TK1, PSMD12, LAMC1, PLPP3, ALDH1B1, MAPKAPK2, ACADVL, TNFSF9, ACSL3, KLK3, GSTA5, IL1RN, SLC2A4, ACHE, XRCC6, EZR, PHYH, EIF4A1, GAMT, MAP2K4, CA3, INHBB, NFIX, SOD3,
GSTT2, PITPNC1, TYMP, KPNA2, AOX1, BHLHE40, NHERF1, TRIP13, ATP5PO, RARRES1, PEX11A, SESN2, MYLK, BYSL, FGF7, ACAT2, PON2, RFC3, TFPI, SERPINA7, GRN, AGTR1, KLF10, AGTPBP1, OPLAH,
DYNLL1, TNFAIP8, ASPH, SMC2, ASGR1, GDF10, CAPRIN1, MARCKS, VDAC1, OCLN, ECE1, TKT, ACTG1, CST3, IGFBP7, MELK, H1-0, PA2G4, BAG3, CX3CL1, PTP4A1, MT3, ITGA3, COL6A2, RPS3A,
DDIT4L, E2F3, PTPRK, PSMC3IP, ST3GAL5, TNNC1, COMMD3, CDCA8, S100A13, MACF1, RASD1, ICA1, NAMPT, EREG, SDC4, CYP51A1, YWHAG, LMNA, PFKP, KLHL24, RRAD, CXCL9, PLAUR, AQP7, CMBL,
RPL23, STIP1, RELB, CDK6, TIPIN, IRF3, PRSS8, SHCBP1, PSMC4, YWHAE, SLCO2B1, DBP, TRIB1, MYO1D, SLC19A1, HSP90AB1, ETFB, TIMELESS, PSMC3, LEPR, FAT1, TMEM97, SULT1E1, NGF, BNIP3L,
RAD50, CDCA3, ANPEP, DMBT1, MBL2, UGT1A9, FGF1, MBD2, CISH, VNN1, LAMC2, VCAN, COL5A2, POLA1, ALDH7A1, CSRP1, ITGB2, TUBA1A, AKT2, DDX21, P4HA2, RASSF1, SLC13A3, CCNE2, RPS27L,
PSMB1, PSMA4, SLC6A9, HAMP, IL15RA, SLC22A8, AKAP12, NCAPG, OSMR, ANGPT1, CD52, PSMD4, GLB1, NOP56, ENPP3, SYNJ2, TSPAN8, GPNMB, CDC25A, WFDC2, PSMA5, GPAT3, HNRNPH1, LXN, SPON1,
ATP1B3, NME2, PDLIM1, S100A4, S100A6, NKAIN1, SLC31A1, ETS1, NT5E, RACGAP1, HSD11B2, EPO, BUB3, FGFR2, VDR, FGB, CKS1B, PSAP, ASAH1, SERPINF1, BACE1, RHOA, EXOSC8, DCXR, CEP55,
DIO3, PPP1R10, PDCD5, HACL1, DAXX, TYROBP, NREP, SPTBN1, LCAT, CKS2, ADH1A, ZMAT3, MECP2, HTRA1, HBB, ITGA6, TGFBR1, PCSK5, EPOR, SPON2, PDLIM7, GAS1, TPT1, MRPL49, WLS,
UBE2L6, ATP5IF1, ABHD2, NNMT, IMPDH2, EIF4B, JAK2, ARL4A, CDC27, PLPP2, PNP, POMC, SNAI1, HEXB, CCL7, BCL2L2, AHSG, TPD52, TUBB2B, RAB31, MMP12, TLR2, NCAM1, CCNF, FCGR2B,
EMP2, BMF, AKR1B1, ADAM10, PXMP2, AASS, YWHAB, PAFAH1B1, SORT1, GINS2, TIA1, AQP9, HDC, IFIT1, PROC, COL6A1, SMAD4, ARRDC3, PML, MYBL2, DHCR7, ALDH3A1, GARS1, PCTP, RHOU,
FSCN1, SFXN1, TGFBR3, GZMA, SOAT1, GFAP, ANKRD1, RPS19, PSMB5, GPD2, ECHS1, BCAT1, EIF5A, ARHGDIA, LIFR, ATP1B1, THRA, DES, ITGAM, MPG, LRG1, ITPR3, PF4, DNAJA1, NFIB,
NFATC1, APOC1, NCAPH, P4HA1, TFAM, YBX3, GPLD1, TM4SF4, MYBL1, NR1D2, FCER1G, RIPK1, DLG1, CRIP2, RBBP6, STK39, UHRF1, DHCR24, SLC11A2, FARS2, CD40, PPP1R3C, EGLN3, UPP1, LEF1,
ATP2B1, HMGB1, SELENBP1, RXRG, CXCL5, TSPO, PRL, TDG, CUX1, AHCY, CSTF3, RPL15, NGEF, TFF3, RPL10A, MAP3K14, LAD1, CDCA7, IFITM3, ETS2, DUT, EIF4E, SFRP2, SMAD1, NUF2,
AKAP9, PGF, TIAL1, AP1S2, LZTFL1, STOM, RFC5, DKC1, CAV2, AGR2, HIGD1A, TOP2B, KIF22, IDE, SUCLG1, YWHAZ, DUSP4, ITGA1, CPEB2, N4BP2L1, CD53, CPQ, SLC22A7, PPRC1, CD68,
RNPEP, EPAS1, KRT5, PSMA2, FABP2, FOXA2, CES3, PTPRF, HNF1A, CCNDBP1, EIF4H, POU5F1, CYP4B1, PTX3, HELLS, CKM, SLC2A5, H19, CHAF1B, MRE11, MAP3K6, LSP1, RBPMS, NEK4, RCN2,
AEN, UBA52, PLA2G12A, CD151, ALDH4A1, SUCLG2, DKK1, IL33R, CYP26B1, CPE, TSC2, PPARGC1B, SAA1, ITGA5, PPP3CA, AP3S1, CLCN4, RAD51C, RAD23B, PPM1D, NR1D1, EGR2, ATP5F1A, ALOX5AP, PER1,
ASPM, GATA6, GEM, OGDH, ATR, TUBB2A, NFYB, COX6A2, APOH, ETV4, RABGAP1L, MTHFD1L, PKP2, TRIM16, PPM1A, ETFDH, BRD3, ASAH2, MAD1L1, ASB13, RCBTB2, LYSMD2, CUL5, REV3L, SERPINF2,
INHBE, RNF13, CLOCK, ATF2, KLF2, SFPQ, ANP32A, WSB1, FOXQ1, EIF4A2, PAK1, BGN, SLC6A8, TEK, MIF, DAPK1, SLC30A1, MGP, EI24, TCF3, EIF2S2, PLP2, UGP2, RCAN2, CFD,
SERPINB5, ERCC5, HIPK2, PSMD1, RND1, AXL, TACC3, CCT2, PTMA, PIGA, CD47, S100G, MUC13, POLR1B, TUBB4B, ATP11C, ENAH, PRKAG1, LACTB2, MAGED1, PBK, KIF11, CD74, ERRFI1, SCNN1A,
CD38, PRKAA1, MYD88, DLGAP5, INMT, H1-2, SLC6A13, SLC13A2, SCPEP1, SET, STX3, SERPINE2, VAT1, S1PR1, PIK3R1, USP18, ACOX2, SAA3P, ZFP36L2, LAMA5, SULT1B1, COL2A1, RPA3, CD81, LPP,
RTKN, IFRD2, ALDH3A2, NR5A2, F2RL1, GLUD1, CRAT, SLPI, HNRNPA2B1, PTGES, PTGDS, CPT2, ELK1, CFI, PPIF, CHKA, CAVIN3, FUS, FZD1, TRAF4, CACYBP, RPS6KA1, FBLN2, PSMC2, IER5,
CCPG1, CSRP2, STK17B, ANGPT2, ARF1, PRKCH, RPS7, MYO5A, GTPBP4, PI4K2B, NOTCH1, OGFR, MTMR6, TSPAN3, LRP1, SOCS1, CYP2C9, FBXO32, NFYA

Link: http://ctdbase.org/detail.go?type=disease&acc=MESH:D006528
